hereditary spastic paraplegia 84
Drosophila melanogaster, Alliance of Genome Resources disease annotations

A hereditary spastic paraplegia characterized by onset in the first 2 decades of life of slowly progressive walking difficulties due to lower limb weakness, stiffness, and spasticity that has material basis in homozygous or compound heterozygous mutation in the PI4KA gene on chromosome 22q11.21.

Identifier: DOID:0112347
Synonyms: spastic paraplegia 84 autosomal recessive; SPG84
Parent terms: is a autosomal recessive disease; is a hereditary spastic paraplegia
Evidence codes: IEA electronic annotation

Associated genes (1):
- Pi4KIIIalpha (Phosphatidylinositol 4-kinase III alpha): implicated via orthology, IEA based on PI4KA (Hsa)
